MURCS association
Homo sapiens, Enrichr library Rare Diseases GeneRIF ARCHS4 Predictions

Set type: genes associated with a disease
Resource: https://www.ncbi.nlm.nih.gov/gene/about-generif

Genes (200):
ACTN1, ADAM33, ADAM9, ADAMTS1, ADAMTS2, ADGRA2, AFAP1, ALDH1L2, ALPK2, ARHGEF17, ARMC9, ARSJ, ATP2B4, ATP8B1, B3GNT9, BCAR3, BDKRB2, BDNF, BMP1, BMPR2, CALD1, CALU, CAV1, CAVIN1, CCBE1,
CCDC80, CCDC9B, CCN1, CCND1, CD151, CD248, CDC42BPB, CDH11, CEMIP, CHPF2, CITED2, CKAP4, CLMP, CNOT12, COL12A1, COL16A1, COL1A1, COL1A2, COL5A1, COL5A2, COL6A1, COL6A2, COL6A3, COL8A1, COLEC12,
COPZ2, CREB3L1, CRIM1, DCBLD1, DDR2, DKK1, DKK3, DSEL, EFEMP2, EHD2, EMILIN1, EVC, EXT1, FAM114A1, FBLIM1, FBLN1, FBLN2, FBLN5, FBN1, FGF5, FKBP10, FKBP9, FN1, FRMD6, FSTL1,
FZD6, GALNT5, GAS6, GNG12, GPC1, GPX8, GREM1, HDLBP, HEG1, HOXA11, IGFBP4, IGFBP6, IRS1, ITGA11, ITGB1, ITPRIPL2, JCAD, KANK2, KIF13A, KIRREL1, LAMA2, LAMA4, LAMB1, LAMB2, LAYN,
LIMA1, LMO7, LOX, LOXL1, LOXL2, LPP, LRP1, LTBP2, LTBR, MARCHF4, MARVELD1, MKX, MMP2, MRC2, MRGPRF, MXRA5, MXRA7, MXRA8, MYL9, MYLK, MYO1B, MYO1C, MYOF, NDST1, NEK7,
NIBAN2, NID1, NID2, NRP1, NT5E, NTN4, OSMR, OSR2, OXTR, P3H1, PAMR1, PARVA, PCDHGB5, PCOLCE, PDGFRB, PHLDA3, PKD2, PLA2R1, PODN, PRRX1, PRRX2, PSG5, PTK7, PTPN14, PTPN21,
PTPRK, PXDN, RAB11FIP5, RBMS2, RCN3, RECK, RHBDF1, SASH1, SCARF2, SDC1, SEC24D, SEC61A1, SERPINH1, SETD7, SH3BP4, SH3PXD2A, SHC1, SLC12A4, SLIT3, SMTN, SNAI2, SNTB2, SNX33, SOCS5, SPOCD1,
SSC5D, SSH1, SSTR1, STC2, SYDE1, TAGLN, TBX3, TEAD1, TGFB1I1, THBS1, THSD4, TIMP2, TNFRSF11B, TPM2, TPM4, TRAM2, TRNP1, TWIST2, TWSG1, UACA, USP53, VASN, VEGFC, WNT5A, WNT5B
